GO term: alpha-(1->6)-fucosyltransferase activity
Species: Sus scrofa
Database: Gene Ontology annotations
Description: Catalysis of the transfer of an L-fucosyl group from GDP-beta-L-fucose to an acceptor molecule to form an alpha-(1->6) linkage.
Identifier: GO:0046921
Synonyms: alpha(1,6)-fucosyltransferase activity; alpha-(1,6)-fucosyltransferase activity; alpha-1,6-fucosyltransferase activity
Parent terms: is a fucosyltransferase activity
Child terms with annotated genes: glycoprotein 6-alpha-L-fucosyltransferase activity (1)
Aspect: molecular function
Evidence codes: IBA biological aspect of ancestor; IEA electronic annotation

Genes annotated directly (1):
- FUT8 (fucosyltransferase 8): enables, IBA; IEA
